# Mitochondrial Translation Initiation

Organism: Homo sapiens
Source: Enrichr library Reactome Pathways 2024
Set type: genes taking part in a curated pathway
Resource: https://reactome.org/download-data

Genes (91):
- AURKAIP1 (aurora kinase A interacting protein 1)
- CHCHD1 (coiled-coil-helix-coiled-coil-helix domain containing 1)
- DAP3 (death associated protein 3)
- ERAL1 (Era like 12S mitochondrial rRNA chaperone 1)
- GADD45GIP1 (GADD45G interacting protein 1)
- KGD4 (alpha-ketoglutarate dehydrogenase subunit 4)
- MRPL1 (mitochondrial ribosomal protein L1)
- MRPL10 (mitochondrial ribosomal protein L10)
- MRPL11 (mitochondrial ribosomal protein L11)
- MRPL12 (mitochondrial ribosomal protein L12)
- MRPL13 (mitochondrial ribosomal protein L13)
- MRPL14 (mitochondrial ribosomal protein L14)
- MRPL15 (mitochondrial ribosomal protein L15)
- MRPL16 (mitochondrial ribosomal protein L16)
- MRPL17 (mitochondrial ribosomal protein L17)
- MRPL18 (mitochondrial ribosomal protein L18)
- MRPL19 (mitochondrial ribosomal protein L19)
- MRPL2 (mitochondrial ribosomal protein L2)
- MRPL20 (mitochondrial ribosomal protein L20)
- MRPL21 (mitochondrial ribosomal protein L21)
- MRPL22 (mitochondrial ribosomal protein L22)
- MRPL23 (mitochondrial ribosomal protein L23)
- MRPL24 (mitochondrial ribosomal protein L24)
- MRPL27 (mitochondrial ribosomal protein L27)
- MRPL28 (mitochondrial ribosomal protein L28)
- MRPL3 (mitochondrial ribosomal protein L3)
- MRPL30 (mitochondrial ribosomal protein L30)
- MRPL32 (mitochondrial ribosomal protein L32)
- MRPL33 (mitochondrial ribosomal protein L33)
- MRPL34 (mitochondrial ribosomal protein L34)
- MRPL35 (mitochondrial ribosomal protein L35)
- MRPL36 (mitochondrial ribosomal protein L36)
- MRPL37 (mitochondrial ribosomal protein L37)
- MRPL38 (mitochondrial ribosomal protein L38)
- MRPL39 (mitochondrial ribosomal protein L39)
- MRPL4 (mitochondrial ribosomal protein L4)
- MRPL40 (mitochondrial ribosomal protein L40)
- MRPL41 (mitochondrial ribosomal protein L41)
- MRPL42 (mitochondrial ribosomal protein L42)
- MRPL43 (mitochondrial ribosomal protein L43)
- MRPL44 (mitochondrial ribosomal protein L44)
- MRPL45 (mitochondrial ribosomal protein L45)
- MRPL46 (mitochondrial ribosomal protein L46)
- MRPL47 (mitochondrial ribosomal protein L47)
- MRPL48 (mitochondrial ribosomal protein L48)
- MRPL49 (mitochondrial ribosomal protein L49)
- MRPL50 (mitochondrial ribosomal protein L50)
- MRPL51 (mitochondrial ribosomal protein L51)
- MRPL52 (mitochondrial ribosomal protein L52)
- MRPL53 (mitochondrial ribosomal protein L53)
- MRPL54 (mitochondrial ribosomal protein L54)
- MRPL55 (mitochondrial ribosomal protein L55)
- MRPL57 (mitochondrial ribosomal protein L57)
- MRPL58 (mitochondrial ribosomal protein L58)
- MRPL9 (mitochondrial ribosomal protein L9)
- MRPS10 (mitochondrial ribosomal protein S10)
- MRPS11 (mitochondrial ribosomal protein S11)
- MRPS14 (mitochondrial ribosomal protein S14)
- MRPS15 (mitochondrial ribosomal protein S15)
- MRPS16 (mitochondrial ribosomal protein S16)
- MRPS17 (mitochondrial ribosomal protein S17)
- MRPS18A (mitochondrial ribosomal protein S18A)
- MRPS18B (mitochondrial ribosomal protein S18B)
- MRPS18C (mitochondrial ribosomal protein S18C)
- MRPS2 (mitochondrial ribosomal protein S2)
- MRPS21 (mitochondrial ribosomal protein S21)
- MRPS22 (mitochondrial ribosomal protein S22)
- MRPS23 (mitochondrial ribosomal protein S23)
- MRPS24 (mitochondrial ribosomal protein S24)
- MRPS25 (mitochondrial ribosomal protein S25)
- MRPS26 (mitochondrial ribosomal protein S26)
- MRPS27 (mitochondrial ribosomal protein S27)
- MRPS28 (mitochondrial ribosomal protein S28)
- MRPS30 (mitochondrial ribosomal protein S30)
- MRPS31 (mitochondrial ribosomal protein S31)
- MRPS33 (mitochondrial ribosomal protein S33)
- MRPS34 (mitochondrial ribosomal protein S34)
- MRPS35 (mitochondrial ribosomal protein S35)
- MRPS5 (mitochondrial ribosomal protein S5)
- MRPS6 (mitochondrial ribosomal protein S6)
- MRPS7 (mitochondrial ribosomal protein S7)
- MRPS9 (mitochondrial ribosomal protein S9)
- MT-RNR1 (mitochondrially encoded 12S RNA)
- MT-RNR2 (mitochondrially encoded 16S RNA)
- MT-TV (mitochondrially encoded tRNA valine)
- MTFMT (mitochondrial methionyl-tRNA formyltransferase)
- MTIF2 (mitochondrial translational initiation factor 2)
- MTIF3 (mitochondrial translational initiation factor 3)
- OXA1L (OXA1L mitochondrial inner membrane insertase)
- PTCD3 (pentatricopeptide repeat domain 3)
- RPS12 (ribosomal protein S12)
